oxyphenbutazone BOSS
Homo sapiens, Enrichr library DSigDB

Set type: genes related to a drug: targets, kinase assay hits, perturbation signatures and literature links
Resource: http://tanlab.ucdenver.edu/DSigDB/DSigDBv1.0/

Genes (217):
AATF, ABCA1, ABCC2, ABCC3, ABCG2, ABHD5, ACE, ACHE, ACKR5, ACO1, ADCY8, ADRB2, AGT, AHR, AKR1B1, ALB, ALDH1B1, ALOX12, ALOX15, ALOX5, AOX1, APP, APRT, AR, ATP1B1,
ATP8A2, ATXN2, AURKB, AZIN1, BBS9, BCL2, BDNF-AS, CASP3, CASP8, CASP9, CBL, CBR1, CBX8, CCR6, CD4, CDT1, CFB, CFTR, CNR1, COMT, COX8C, CPB1, CROT, CSF2, CSH1,
CXCR6, CYCS, CYGB, CYP24A1, CYP2B6, CYP2C8, CYP3A4, CYREN, DDR2, DDT, DECR1, DHFR, DRD3, EDN1, EGF, EGFR, EHMT2, EPAS1, EPHB2, ESR1, F9, FAAH, FES, FEZF1, FLVCR1,
G6PC1, GCG, GCH1, GCK, GGH, GINS1, GJA1, GLI2, GLP1R, GPX1, GYPE, HBB, HEBP1, HK1, HLP, HMOX1, HNF4A, HSD17B6, HTR4, HTT, ICAM1, IDH2, IDO1, IFNA1, IFNG,
IGFBP1, IGHV3-16, IGLL3P, IL10, IL1B, IL2, IL27, IL4, IL6, INS, IRF6, ISYNA1, JUP, KAT5, KCNK3, KDM4A, KDR, KNG1, KRT6B, LCN1, LDHA, LEP, MAOB, MAPK3, MAPT,
MBTPS1, MDM2, MDM4, ME3, MITF, MMEL1, MMP2, MMP9, MPO, MTG1, MTHFR, MTOR, MTR, MYC, NDUFA5, NFE2L2, NFKBIL1, NLK, NOD2, NONO, NPHS1, NR3C1, NSG1, OPTN, P2RY2,
PAH, PGD, PGP, PGR, PHETA1, PI3, PLIN5, PLK1, PLXNA3, PNPLA3, POLD3, POLD4, POMC, PON2, PPARG, PPIG, PRDX2, PRG4, PRL, PRRT2, PRSS3, PTGS1, PTH, REG3A, REXO1L1P,
RHO, RIPK2, RNASEH2A, ROCK1, ROS1, SELE, SETD2, SGSM3, SHBG, SIRT1, SLC25A20, SLC26A1, SLC52A2, SLC6A3, SLC7A1, SMAD3, SOD1, STAT3, TAOK1, TAS2R62P, TDP1, TLR4, TLR9, TNF, TNFRSF10B,
TP53, TRAPPC9, TRIP10, TSC1, TSPAN1, TUBE1, TXN, TYRP1, UBL4A, UGT1A10, UGT2B7, USO1, VCAM1, VDR, VEGFA, WDTC1, XDH
